GO0002088 lens development in camera type eye
Mus musculus, miEAA, miRWalk GO mature

microRNAs (22):
mmu-miR-9-5p mmu-miR-362-5p mmu-miR-301b-3p mmu-miR-324-3p mmu-miR-1a-3p mmu-miR-106b-5p mmu-miR-297a-5p mmu-miR-206-3p mmu-miR-155-5p mmu-let-7b-5p mmu-miR-146a-5p mmu-miR-541-5p mmu-miR-340-5p mmu-miR-15a-5p mmu-miR-133b-3p mmu-miR-122-5p mmu-miR-20a-5p mmu-miR-17-5p mmu-miR-93-5p mmu-miR-7b-5p mmu-miR-425-5p mmu-miR-181a-5p
